ACSS3 (Homo sapiens): relations recorded in curated interaction databases

ACSS3 interacts with ANLN (BioGRID) [PMID 31586073]; ETFA (BioGRID) [PMID 35831314]; HAGH (BioGRID) [PMID 35831314]; HNF4A (BIND) [PMID 14988562]; LEFTY2 (IntAct/BioGRID) [PMID 21988832]; NR3C1 (BioGRID) [PMID 31182584]; ONECUT1 (BIND) [PMID 14988562]; OPTN (IntAct) [PMID 32814053]; SH3BGRL (BioGRID) [PMID 35831314]; ZRANB1 (BioGRID) [PMID 35944360].